G41247ZX
Homo sapiens, Harmonizome dataset GlyGen Glycosylated Proteins

Link: https://glygen.org/glycan/G41247ZX
Set type: glycan
Association: protein-ligand (chemical) associations curated from protein association studies
Measurement: association by literature curation

Genes (45):
ACE2, ACP2, BCHE, BST1, BTD, C3, C4A, CD63, CEACAM5, CEACAM6, CFI, COL1A1, CPE, CTSZ, DPP7, FKBP10, FN1, GAA, GGH, GNS, GUSB, HPX, HYOU1, IDS, IGHM,
LAMC1, LAMP1, LAMP2, LGALS3BP, MAN2B1, MUC5B, NAGLU, NOMO1, NOMO2, NRCAM, PLOD2, PLOD3, PLXNC1, PPT2, PSAP, SERPIND1, SERPINH1, SLC4A4, TRAF3IP2, VWF
